spastic ataxia 4
Caenorhabditis elegans, Alliance of Genome Resources disease annotations

A spastic ataxia that is characterized by cerebellar ataxia, spasticity, dysarthria and optic atrophy, has material basis in homozygous mutation in the MTPAP gene on chromosome 10p11.

Identifier: DOID:0050943
Synonyms: MTPAP-RELATED CONDITION; spastic ataxia 4, autosomal recessive; SPAX4
Parent terms: is a autosomal recessive disease; is a spastic ataxia
Evidence codes: IEA electronic annotation

Associated genes (1):
- C53A5.16 (Poly(A) RNA polymerase mitochondrial-like central palm domain-containing protein): implicated via orthology, IEA based on MTPAP (Hsa)
